# GO0001708 cell fate specification

Organism: Homo sapiens
Source: miEAA, miRWalk GO mature

microRNAs (37):
- hsa-miR-183-5p
- hsa-miR-375-3p
- hsa-miR-186-5p
- hsa-miR-338-3p
- hsa-miR-192-5p
- hsa-let-7a-5p
- hsa-miR-769-5p
- hsa-miR-484
- hsa-miR-324-5p
- hsa-miR-92a-3p
- hsa-miR-125b-5p
- hsa-miR-214-3p
- hsa-miR-221-3p
- hsa-miR-124-3p
- hsa-miR-1180-3p
- hsa-miR-9-3p
- hsa-miR-145-5p
- hsa-miR-1301-3p
- hsa-miR-744-5p
- hsa-miR-326
- hsa-miR-155-5p
- hsa-miR-200a-3p
- hsa-miR-421
- hsa-miR-215-5p
- hsa-miR-1-3p
- hsa-miR-25-3p
- hsa-miR-199a-5p
- hsa-miR-532-3p
- hsa-miR-181a-5p
- hsa-miR-101-3p
- hsa-miR-331-3p
- hsa-miR-34a-5p
- hsa-miR-335-5p
- hsa-miR-562
- hsa-miR-30a-5p
- hsa-miR-1226-3p
- hsa-let-7b-5p
